# testis (part 1 of 12)

Organism: Mus musculus
Source: Alliance of Genome Resources curated wild-type expression
Aspect: anatomical structure

Genes expressed here (6399):
- Elavl2: (TS28, northern) PMID:9763509; (TS28, RT-PCR); 3 more
- Cd320: (TS28, RT-PCR) PMID:15112104
- Zkscan17: (TS28, northern) PMID:15169884; (TS23, RNA in situ)
- Rspo1: (TS22, RT-PCR) PMID:17041600; (TS22, RT-PCR) PMID:30067986; 9 more
- Ofd1: (TS21, RNA in situ)
- Gldn: (TS28, RT-PCR) PMID:12642876
- Ilf3: (TS28, northern) PMID:11804788; (TS23, RNA in situ)
- Aqp6: (TS28, knock-in reporter) PMID:24194600
- Gnb4: (TS21, RNA in situ); (TS21, RNA in situ) PMID:19334288
- Mrps18a: (TS28, RT-PCR) PMID:32987154
- Tfec: (TS28, knock-in reporter) PMID:24194600
- Plau (plasminogen activator, urokinase): (TS28, knock-in reporter) PMID:24194600
- Grik2: (TS28, RT-PCR)
- Ebf1: (TS23, RNA in situ)
- Psen1: (TS28, knock-in reporter) PMID:24194600; (TS28, RT-PCR)
- Gpr33: (TS28, knock-in reporter) PMID:24194600
- Dusp16: (TS28, RT-PCR) PMID:27914912
- Tacr3: (TS23, RNA in situ) PMID:21267068
- Pdgfc: (TS28, northern) PMID:11744381
- Scmh1: (TS28, northern) PMID:10653359; (TS28, western) PMID:23207902; 1 more
- Fen1: (TS28, RT-PCR) PMID:15967598
- Rtn3: (TS28, northern) PMID:11990451; (TS23, RNA in situ); 1 more
- Ecm1: (TS28, knock-in reporter) PMID:24194600
- Pja2 (praja ring finger ubiquitin ligase 2): (TS28, knock-in reporter) PMID:24194600
- Cdkl4: (TS28, knock-in reporter) PMID:24194600
- Adcy6: (TS28, knock-in reporter) PMID:24194600
- Paqr7: (TS28, knock-in reporter) PMID:24194600; (TS28, RT-PCR) PMID:21574244
- Tmprss11b: (TS28, knock-in reporter) PMID:24194600
- Aph1a: (TS28, knock-in reporter) PMID:24194600
- Snx5: (TS23, RNA in situ)
- Itgb7: (TS20, RNA in situ)
- Slc38a1: (TS28, RT-PCR) PMID:31570606; (TS23, RNA in situ) PMID:21267068
- Vps26b (VPS26 retromer complex component B): (TS23, RNA in situ)
- 4921509C19Rik: (TS28, knock-in reporter) PMID:24194600
- Adam33: (TS28, RT-PCR) PMID:11897009; (TS28, northern) PMID:11897009
- Adm: (TS28, RT-PCR) PMID:24123312
- Kcnq4: (TS28, RT-PCR) PMID:16207888
- Pgk2: (TS28, RT-PCR) PMID:9384609; (TS28, RT-PCR) PMID:11335943; 3 more
- Hmgcs2: (TS21, RNA in situ); (TS22, RNA in situ); 1 more
- Gstm2: (TS21, RT-PCR) PMID:19098141
- Phlda1: (TS28, northern) PMID:10594239
- Htr1a (5-hydroxytryptamine (serotonin) receptor 1A): (TS28, RT-PCR)
- Myo10: (TS20, RNA in situ); (TS28, northern) PMID:10799329
- Cep164: (TS28, knock-in reporter) PMID:24194600
- Drosha: (TS28, RT-PCR) PMID:12191433; (TS28, RT-PCR) PMID:18381897; 2 more
- H2-Q7 (histocompatibility 2, Q region locus 7): (TS28, RT-PCR) PMID:18416856
- Ik: (TS28, northern) PMID:15902260
- Pik3r3: (TS23, RNA in situ); (TS28, northern) PMID:7542745
- Hmox2: (TS28, western) PMID:37480265; (TS26, western) PMID:37480265; 1 more
- Slc39a7: (TS28, RT-PCR) PMID:15112104; (TS28, knock-in reporter) PMID:24194600
- Prg2: (TS28, knock-in reporter) PMID:24194600
- Cyp39a1: (TS28, RT-PCR) PMID:12745259
- Cenps: (TS28, knock-in reporter) PMID:24194600
- Sytl3: (TS28, RT-PCR) PMID:11243866; (TS28, RT-PCR) PMID:11327731
- Tmem255a: (TS21, RNA in situ)
- Smarcd2: (TS23, RNA in situ); (TS28, knock-in reporter) PMID:24194600
- Kcnj13: (TS28, knock-in reporter) PMID:24194600
- Tmem138: (TS28, knock-in reporter) PMID:24194600
- Mef2d: (TS28, RT-PCR) PMID:24694307
- Csgalnact1: (TS20, RT-PCR) PMID:19864314; (TS21, RT-PCR) PMID:19864314
- Ssrp1: (TS23, RNA in situ)
- Scart2: (TS28, knock-in reporter) PMID:24194600
- Spata13: (TS28, northern) PMID:12799088
- Rcl1: (TS23, RNA in situ) PMID:21267068
- Wfdc2: (TS28, RT-PCR) PMID:12909348
- Ing2: (TS23, RNA in situ); (TS28, knock-in reporter) PMID:24194600
- Tex15: (TS28, western) PMID:40586170; (TS24, western) PMID:40586170
- Egfl6: (TS21, RNA in situ); (TS21, RT-PCR) PMID:22844512; 1 more
- Rwdd2b: (TS28, RT-PCR) PMID:10729227; (TS28, RT-PCR) PMID:12466854
- Pkm: (TS28, RT-PCR) PMID:9545585; (TS28, northern) PMID:9545585
- Pum3: (TS21, RT-PCR) PMID:17671812; (TS27, RT-PCR) PMID:17671812
- Rere: (TS23, RNA in situ)
- Nudt14: (TS28, knock-in reporter) PMID:24194600
- Slc4a10: (TS28, knock-in reporter) PMID:24194600
- Rela: (TS23, RNA in situ)
- Slc22a29: (TS28, RT-PCR) PMID:19417012
- Cd164: (TS28, northern) PMID:10491205
- Stxbp1: (TS28, knock-in reporter) PMID:24194600
- Rdx: (TS28, knock-in reporter) PMID:24194600
- Adamts9: (TS25, RNA in situ) PMID:15939373; (TS28, knock-in reporter) PMID:24194600
- Sdhaf1: (TS28, knock-in reporter) PMID:24194600
- Rtkn2: (TS28, RT-PCR) PMID:11740862
- Itsn1: (TS28, RT-PCR) PMID:12466854
- Dip2a: (TS28, RT-PCR) PMID:20861081; (TS28, RT-PCR) PMID:26605542; 2 more
- Sytl2: (TS28, RT-PCR) PMID:11243866; (TS28, RT-PCR) PMID:11327731
- Prdm9: (TS28, northern) PMID:16292313; (TS28, RT-PCR) PMID:16292313
- Clca1: (TS28, RT-PCR) PMID:19210762
- Prdm10: (TS28, RT-PCR) PMID:20132732
- Kcnj3: (TS28, RT-PCR)
- Barx2: (TS23, RNA in situ); (TS28, knock-in reporter) PMID:24194600
- Eif3a: (TS28, western) PMID:19114715
- Celsr2: (TS28, RT-PCR)
- Pdzd8: (TS28, knock-in reporter) PMID:24194600
- Baz1a: (TS23, RNA in situ)
- Akr1c6: (TS28, northern) PMID:9224647
- Gtpbp10 (GTP-binding protein 10 (putative)): (TS28, knock-in reporter) PMID:24194600
- Tgfbi: (TS25, RNA in situ) PMID:12963107; (TS24, RNA in situ) PMID:12963107; 6 more
- Wnt1 (WNT family member 1): (TS28, knock-in reporter) PMID:24194600; (TS28, northern) PMID:15546883; 8 more
- B4galt1: (TS28, northern) PMID:11145975
- Hspa5: (TS28, RT-PCR); (TS28, knock-in reporter) PMID:24194600
- Becn2: (TS28, RT-PCR) PMID:23954414
- Porcn: (TS28, RT-PCR) PMID:10866835; (TS23, RNA in situ); 1 more
- Abcg8: (TS28, knock-in reporter) PMID:24194600
- Zbtb7b: (TS23, RNA in situ)
- Faf1: (TS28, RT-PCR); (TS28, RT-PCR) PMID:28630100; 3 more
- Hnrnpm: (TS22, RNA in situ) PMID:11044607; (TS28, RT-PCR) PMID:15112104
- Fnta: (TS28, RT-PCR); (TS28, knock-in reporter) PMID:24194600
- Nbl1: (TS28, RNase protection) PMID:9831647
- Tmem114: (TS28, knock-in reporter) PMID:24194600
- Ctsk: (TS28, northern) PMID:12652657; (TS28, northern) PMID:8814310; 1 more
- H2-T22: (TS28, RT-PCR) PMID:18416856
- Ccdc92: (TS28, knock-in reporter) PMID:24194600
- Rasgrf1: (TS28, knock-in reporter) PMID:24194600; (TS28, western) PMID:8299730
- B4galt3: (TS28, northern) PMID:11145975
- Bmpr2: (TS21, RT-PCR) PMID:21084449; (TS22, RT-PCR) PMID:21084449; 3 more
- E2f7: (TS23, RNA in situ)
- Col1a2: (TS28, knock-in reporter) PMID:24194600; (TS23, RNA in situ)
- Gnb5: (TS23, RNA in situ)
- Arcn1: (TS23, RNA in situ)
- Saxo4: (TS28, knock-in reporter) PMID:24194600
- Sdha: (TS28, knock-in reporter) PMID:24194600
- Zfhx2: (TS28, northern) PMID:16257534; (TS23, RNA in situ); 1 more
- Cep68: (TS23, RNA in situ) PMID:21267068
- M1ap: (TS28, western) PMID:23269666; (TS21, RT-PCR) PMID:22844512; 4 more
- Adipoq: (TS28, knock-in reporter) PMID:24194600
- Eif4e1b: (TS28, knock-in reporter) PMID:24194600
- Abca17: (TS28, knock-in reporter) PMID:24194600
- Prr27 (proline rich 27): (TS28, knock-in reporter) PMID:24194600
- Med23: (TS23, RNA in situ)
- Odad1: (TS28, knock-in reporter) PMID:24194600
- Cstl1: (TS28, RT-PCR) PMID:18391548
- 1700123K08Rik: (TS28, RT-PCR) PMID:27914912
- Pcyt1a: (TS28, RT-PCR) PMID:12842190; (TS28, northern) PMID:12842190
- Mir193a: (TS21, RT-PCR) PMID:23946534
- Tmem86b: (TS28, knock-in reporter) PMID:24194600
- Ar: (TS25, RNA in situ) PMID:9533962; (TS28, RT-PCR) PMID:16024815; 7 more
- Efna4: (TS28, knock-in reporter) PMID:24194600
- Frg1: (TS28, northern) PMID:9166581
- Ccn2: (TS21, RT-PCR) PMID:28118982
- Rest: (TS27, western) PMID:34542211; (TS21, RNA in situ) PMID:7871435; 3 more
- Tmem132a: (TS28, knock-in reporter) PMID:24194600
- Tnp2: (TS28, RT-PCR) PMID:26248850; (TS28, RT-PCR) PMID:16024815; 2 more
- Cyb5r3: (TS28, knock-in reporter) PMID:24194600
- Zfp420: (TS28, knock-in reporter) PMID:24194600
- Mgrn1 (mahogunin, ring finger 1): (TS23, RNA in situ)
- Psmc5: (TS28, northern) PMID:8598193; (TS28, northern) PMID:9173976
- Tmod2: (TS28, knock-in reporter) PMID:24194600
- Wdr19: (TS28, northern) PMID:12906858
- Panx1: (TS28, knock-in reporter) PMID:24194600
- Naa10: (TS27, western) PMID:19246321; (TS28, western) PMID:19246321; 3 more
- Epha6: (TS28, knock-in reporter) PMID:24194600
- Fbxl21: (TS28, knock-in reporter) PMID:24194600
- Loricrin: (TS28, knock-in reporter) PMID:24194600
- Myl6: (TS28, RT-PCR)
- Arsk: (TS28, knock-in reporter) PMID:24194600
- Mx2: (TS28, RT-PCR) PMID:12466854
- Mrpl14: (TS28, RT-PCR) PMID:32987154
- Ptn: (TS22, immunohistochemistry) PMID:7867507; (TS28, RT-PCR); 1 more
- Ace2: (TS21, RNA in situ); (TS21, RNA in situ) PMID:19334288; 2 more
- Casq2: (TS28, knock-in reporter) PMID:24194600; (TS21, RNA in situ); 1 more
- Cdkn1a: (TS22, RT-PCR) PMID:19864318; (TS21, RNA in situ); 8 more
- Nr4a1: (TS28, northern) PMID:1491694; (TS23, RNA in situ) PMID:21267068; 1 more
- Ap3b2 (adaptor-related protein complex 3, beta 2 subunit): (TS23, RNA in situ) PMID:21267068
- Clic6: (TS28, RT-PCR) PMID:12466854
- Epb41 (erythrocyte membrane protein band 4.1): (TS28, knock-in reporter) PMID:24194600
- Ubxn8: (TS28, northern) PMID:9931425
- Inpp5f: (TS28, northern) PMID:15964807
- Ptgdr2: (TS21, immunohistochemistry) PMID:25142465
- Dnajb6: (TS28, northern) PMID:10021343; (TS23, knock-in reporter) PMID:10021343; 1 more
- Ampd2: (TS28, knock-in reporter) PMID:24194600
- Adam26a: (TS28, knock-in reporter) PMID:24194600
- Ddx39a: (TS28, knock-in reporter) PMID:24194600
- Cr1l (complement C3b/C4b receptor 1 like): (TS23, RNA in situ); (TS28, knock-in reporter) PMID:24194600; 1 more
- Adsl: (TS28, knock-in reporter) PMID:24194600
- Asic4: (TS28, knock-in reporter) PMID:24194600
- Fgfr1: (TS28, RT-PCR); (TS28, northern) PMID:8382556
- Myo3b: (TS28, knock-in reporter) PMID:24194600
- Hacl1: (TS28, knock-in reporter) PMID:24194600
- Mettl28: (TS28, knock-in reporter) PMID:24194600
- Lmod1: (TS28, RT-PCR) PMID:22157009
- Xist (inactive X specific transcripts): (TS21, RT-PCR) PMID:9074937; (TS20, RT-PCR) PMID:41255714; 4 more
- Zfp101: (TS28, RT-PCR) PMID:15112104
- Gnaz: (TS23, RNA in situ)
- Rad9a: (TS28, knock-in reporter) PMID:24194600
- Pfkl: (TS28, RT-PCR) PMID:12466854
- Myh9 (myosin, heavy polypeptide 9, non-muscle): (TS28, western) PMID:14594953
- Trac: (TS28, RT-PCR)
- Ptf1a: (TS23, RNA in situ)
- Ripk4 (receptor-interacting serine-threonine kinase 4): (TS28, RT-PCR) PMID:12466854
- Oplah: (TS28, knock-in reporter) PMID:24194600
- Rbms1: (TS28, knock-in reporter) PMID:24194600
- Mir291a: (TS23, RNA in situ) PMID:21267068
- Satb2: (TS28, RT-PCR) PMID:24982181
- 4930504B08Rik: (TS21, RT-PCR) PMID:22844512; (TS20, RT-PCR) PMID:22844512
- Parg: (TS28, knock-in reporter) PMID:24194600
- Meox2: (TS23, RNA in situ)
- Syisl: (TS21, RNA in situ)
- Mmp2: (TS27, RT-PCR) PMID:12815621
- Ing5: (TS23, RNA in situ)
- Timp1 (tissue inhibitor of metalloproteinase 1): (TS27, RT-PCR) PMID:12815621; (TS21, western) PMID:12815621; 11 more
- Zfp541: (TS28, RT-PCR) PMID:33961623
- Sorbs2: (TS28, knock-in reporter) PMID:24194600
- Itga2: (TS28, knock-in reporter) PMID:24194600; (TS28, RT-PCR)
- Slxl1: (TS22, RT-PCR) PMID:17475928; (TS24, RT-PCR) PMID:17475928; 2 more
- Fgf14: (TS28, RNase protection) PMID:10640713
- Ccng1: (TS28, RT-PCR)
- Zfp14 (zinc finger protein 14): (TS23, RNA in situ); (TS28, knock-in reporter) PMID:24194600
- Glis3: (TS28, northern) PMID:14500813
- Deaf1: (TS23, RNA in situ)
- Gpr142: (TS28, RT-PCR) PMID:16378626
- Nepn: (TS28, RT-PCR) PMID:16990280; (TS28, RT-PCR) PMID:31861348; 1 more
- Stra6: (TS28, northern) PMID:9203140
- Pcgf3: (TS23, RNA in situ)
- B3galt2: (TS28, knock-in reporter); (TS28, RT-PCR)
- Arg1: (TS28, RT-PCR)
- Zfp607b: (TS23, RNA in situ)
- Itga6: (TS20, immunohistochemistry) PMID:10079228; (TS23, RT-PCR) PMID:27228460; 3 more
- Sgta (small glutamine-rich tetratricopeptide repeat (TPR)-containing, alpha): (TS28, knock-in reporter) PMID:24194600
- Herc2: (TS28, knock-in reporter) PMID:27528230
- Sfxn1: (TS28, knock-in reporter) PMID:24194600
- Elf4: (TS23, RNA in situ)
- Lrp5: (TS28, northern) PMID:10049586; (TS28, RT-PCR)
- Snx21: (TS28, knock-in reporter) PMID:24194600
- Castor1: (TS28, knock-in reporter) PMID:24194600
- Abcc2: (TS28, knock-in reporter) PMID:24194600
- Baiap2 (brain-specific angiogenesis inhibitor 1-associated protein 2): (TS28, knock-in reporter) PMID:24194600; (TS23, RNA in situ)
- Btf3: (TS23, RNA in situ) PMID:21267068
- Lrrc34: (TS20, RT-PCR) PMID:22844512; (TS23, RNA in situ); 3 more
- Ethe1: (TS28, knock-in reporter) PMID:24194600
- Abcb1a: (TS28, RT-PCR)
- Zbtb43: (TS23, RNA in situ); (TS28, knock-in reporter) PMID:24194600
- Ccnt2 (cyclin T2): (TS28, knock-in reporter) PMID:24194600; (TS28, western) PMID:19364821
- Kdm4b: (TS23, RNA in situ)
- Glrp1: (TS28, RT-PCR)
- Chac1 (ChaC, cation transport regulator 1): (TS28, northern) PMID:22445366
- Serpina5: (TS22, RNA in situ) PMID:20229239; (TS23, RT-PCR) PMID:32274496; 3 more
- Rasa3: (TS28, knock-in reporter) PMID:24194600
- Arih2: (TS28, knock-in reporter) PMID:24194600
- Rev3l: (TS28, knock-in reporter) PMID:24194600; (TS28, northern) PMID:11260255; 1 more
- Cd5: (TS28, knock-in reporter) PMID:24194600
- Muc16: (TS24, RNA in situ) PMID:18637025; (TS22, RT-PCR) PMID:18637025; 1 more
- Spint2: (TS20, RNA in situ); (TS20, RNA in situ) PMID:19334288; 1 more
- Mipol1 (mirror-image polydactyly 1): (TS28, knock-in reporter) PMID:24194600
- Nos1 (nitric oxide synthase 1, neuronal): (TS28, RT-PCR)
- Klk1b4 (kallikrein 1-related pepidase b4): (TS28, RT-PCR)
- Slc22a6: (TS28, RT-PCR)
- Camk2n1: (TS28, RT-PCR) PMID:20693275
- Pkhd1 (polycystic kidney and hepatic disease 1): (TS20, RNA in situ) PMID:12191969; (TS28, northern) PMID:12191969
- Rab32: (TS28, knock-in reporter) PMID:24194600
- Tns1: (TS28, northern) PMID:9087448; (TS28, western) PMID:9087448
- Syt9: (TS28, RT-PCR) PMID:17431699; (TS27, RT-PCR) PMID:17431699; 2 more
- Gabbr1 (gamma-aminobutyric acid type B receptor subunit 1): (TS28, RT-PCR); (TS28, knock-in reporter)
- Majin: (TS28, RT-PCR) PMID:34326397
- Lims1: (TS28, northern) PMID:12651156; (TS20, RNA in situ)
- Pnn: (TS28, northern) PMID:16427813
- Mmgt2: (TS28, knock-in reporter) PMID:24194600
- Kcnn1 (potassium intermediate/small conductance calcium-activated channel, subfamily N, member 1): (TS28, knock-in reporter) PMID:24194600
- Edf1: (TS28, northern) PMID:11587857; (TS21, RNA in situ) PMID:19334288; 1 more
- Pip5k1c: (TS28, knock-in reporter) PMID:24194600
- Gas6: (TS20, RNA in situ); (TS28, knock-in reporter) PMID:24194600; 1 more
- Ppard: (TS28, knock-in reporter); (TS23, RNA in situ); 1 more
- Dppa2: (TS27, RT-PCR) PMID:16990585; (TS22, RNA in situ) PMID:16990585; 6 more
- Kcnj11 (potassium inwardly rectifying channel, subfamily J, member 11): (TS28, knock-in reporter) PMID:24194600
- Rpusd4: (TS28, RNA in situ)
- Sh3kbp1: (TS22, RT-PCR) PMID:32274496; (TS23, RT-PCR) PMID:32274496; 2 more
- Slc2a3 (solute carrier family 2 (facilitated glucose transporter), member 3): (TS21, RNA in situ) PMID:19334288; (TS21, RNA in situ); 1 more
- Kif5a: (TS28, knock-in reporter) PMID:24194600
- D11Pas57: (TS28, RT-PCR) PMID:12383505
- Cenpe: (TS28, knock-in reporter) PMID:24194600
- Gpx4: (TS28, western) PMID:25313597; (TS28, RT-PCR) PMID:18593884; 5 more
- Dnai2: (TS28, immunohistochemistry) PMID:24421334; (TS28, western) PMID:24421334
- Ssbp2: (TS28, knock-in reporter) PMID:24194600
- Kif27: (TS28, northern) PMID:16459297
- Mustn1: (TS28, knock-in reporter) PMID:24194600
- Cnnm2: (TS28, knock-in reporter) PMID:24194600
- Nop10: (TS28, knock-in reporter) PMID:24194600
- Aqp11: (TS28, knock-in reporter) PMID:24194600
- Ybx2 (Y box protein 2): (TS28, western) PMID:16954378; (TS28, western) PMID:29087293; 4 more
- Slc2a4: (TS28, RT-PCR)
- Sertad4b: (TS28, knock-in reporter) PMID:24194600
- Zfp462: (TS23, RNA in situ)
- Mmp23: (TS28, knock-in reporter) PMID:24194600
- Sox12: (TS21, RT-PCR) PMID:28118982; (TS23, RNA in situ); 2 more
- Phlda2: (TS21, RNA in situ); (TS21, RNA in situ) PMID:19334288
- Aqp12 (aquaporin 12): (TS28, knock-in reporter) PMID:24194600
- Aven: (TS28, northern) PMID:12971998; (TS28, RT-PCR) PMID:12971998; 1 more
- Tagln: (TS21, RNA in situ); (TS21, RNA in situ) PMID:19334288; 3 more
- Aco1: (TS28, RT-PCR) PMID:23135277
- Cntf: (TS28, knock-in reporter) PMID:24194600
- Fcrla: (TS28, knock-in reporter) PMID:24194600
- Ippk: (TS28, knock-in reporter) PMID:24194600; (TS28, knock-in reporter) PMID:15939868
- Nxf2: (TS28, RT-PCR) PMID:11566096; (TS28, RT-PCR) PMID:23675524
- Cldn17: (TS28, RT-PCR) PMID:12466854
- Noc2l: (TS28, RT-PCR) PMID:16322561
- Cst3: (TS20, RT-PCR) PMID:9826679; (TS22, RT-PCR) PMID:9826679; 2 more
- Nr6a1: (TS23, knock-in reporter) PMID:25140725; (TS28, northern) PMID:9323461; 12 more
- Mast3: (TS28, knock-in reporter) PMID:24194600
- Slc16a3: (TS28, knock-in reporter) PMID:24194600
- Fubp1 (far upstream element (FUSE) binding protein 1): (TS28, western) PMID:9739993
- Cd38: (TS28, RT-PCR)
- Tango6: (TS28, knock-in reporter) PMID:24194600
- Prkaa2: (TS28, knock-in reporter) PMID:24194600
- Adh1: (TS27, RT-PCR) PMID:17332066; (TS28, RNA in situ) PMID:8892527; 5 more
- Hmg20b: (TS28, western) PMID:11207365; (TS28, northern) PMID:10486208; 1 more
- Brca1: (TS28, RT-PCR); (TS23, RNA in situ); 3 more
- Cpgi5563: (TS28, RT-PCR) PMID:31354981
- Slc22a28: (TS28, RT-PCR) PMID:19417012
- Fzd5: (TS28, knock-in reporter) PMID:24194600
- Pld3 (phospholipase D family member 3): (TS26, northern) PMID:12051830; (TS28, northern) PMID:12051830
- Atrnl1 (attractin like 1): (TS28, northern) PMID:14531729
- Zfp169: (TS23, RNA in situ)
- Gata6: (TS21, RNA in situ) PMID:10067876; (TS28, RT-PCR) PMID:15539431
- Rffl: (TS28, RT-PCR) PMID:12383505
- Plac1: (TS28, northern) PMID:10885754
- Ecsit: (TS23, RNA in situ)
- Tgif2lx1: (TS28, RT-PCR) PMID:15749073; (TS23, RNA in situ)
- Id4: (TS23, RNA in situ); (TS28, RT-PCR) PMID:8139914; 3 more
- Tbx10: (TS28, knock-in reporter) PMID:24194600
- 1600029I14Rik: (TS20, RT-PCR) PMID:24048575; (TS28, RT-PCR) PMID:24048575; 2 more
- Frs2: (TS28, RT-PCR) PMID:11335123; (TS28, knock-in reporter) PMID:24194600
- Mphosph6: (TS23, RNA in situ) PMID:21267068
- Nap1l5: (TS22, RT-PCR) PMID:20168089
- Nmb: (TS28, knock-in reporter) PMID:24194600
- Reep2: (TS23, RNA in situ) PMID:21267068
- Prkcq: (TS28, RT-PCR)
- Ftdc1: (TS28, RT-PCR) PMID:31322925
- Sofu1: (TS28, knock-in reporter) PMID:24194600
- Ighmbp2: (TS23, RNA in situ)
- Slc6a3: (TS28, knock-in reporter) PMID:24194600
- Mtdh: (TS23, RNA in situ)
- St6galnac4: (TS28, RT-PCR) PMID:10381338; (TS28, northern) PMID:10207017
- Dock5 (dedicator of cytokinesis 5): (TS28, northern) PMID:18820033
- Mif4gd: (TS28, knock-in reporter) PMID:24194600
- Dkk1 (dickkopf WNT signaling pathway inhibitor 1): (TS21, RNA in situ) PMID:21654186; (TS21, RNA in situ); 2 more
- Cln8: (TS28, RT-PCR) PMID:15826318; (TS28, northern) PMID:15826318
- Itgb4: (TS28, RT-PCR)
- Trim44: (TS23, RNA in situ)
- Igfals: (TS28, knock-in reporter) PMID:24194600
- Fbp2: (TS28, knock-in reporter) PMID:24194600; (TS28, RT-PCR)
- Fbxo6: (TS28, northern) PMID:12939278
- Thada: (TS28, knock-in reporter) PMID:24194600
- Zfp42: (TS23, RNA in situ)
- Bcl2l10: (TS28, northern) PMID:9878060; (TS27, RT-PCR) PMID:9829980; 1 more
- Creb3: (TS23, RNA in situ)
- Npsr1: (TS28, knock-in reporter) PMID:24194600
- Foxk2: (TS23, RNA in situ)
- Pdlim4 (PDZ and LIM domain 4): (TS23, RNA in situ)
- Hoxd3: (TS23, RNA in situ); (TS28, RT-PCR)
- Ncbp3: (TS28, knock-in reporter) PMID:24194600
- Zfp94: (TS23, RNA in situ)
- Slc22a21: (TS28, RT-PCR) PMID:11010964; (TS28, western) PMID:11010964
- Pcdh10: (TS28, knock-in reporter) PMID:24194600
- Zfp106: (TS28, northern) PMID:9507006; (TS28, northern) PMID:27418600; 1 more
- Ppan: (TS28, RT-PCR) PMID:35554497
- Kank3: (TS28, RT-PCR) PMID:15112104
- Igf2r (insulin-like growth factor 2 receptor): (TS28, RT-PCR); (TS28, northern) PMID:9268631; 1 more
- Lpar1: (TS28, knock-in reporter) PMID:24194600; (TS28, northern) PMID:11313151; 3 more
- Spo11: (TS22, RT-PCR) PMID:20707993; (TS28, RNA in situ) PMID:10534402; 15 more
- Nxf1 (nuclear RNA export factor 1): (TS28, RT-PCR) PMID:23675524
- Arhgef28: (TS28, knock-in reporter) PMID:24194600
- Nrbp2: (TS28, knock-in reporter) PMID:24194600
- Ppt2: (TS28, knock-in reporter) PMID:24194600
- Bbx: (TS23, RNA in situ); (TS23, RNA in situ) PMID:21267068
- Nsun7 (NOL1/NOP2/Sun domain family, member 7): (TS28, knock-in reporter) PMID:24194600
- Pdgfa: (TS28, RT-PCR); (TS23, RT-PCR) PMID:32274496; 9 more
- B230337E12Rik: (TS20, RT-PCR) PMID:22844512; (TS21, RT-PCR) PMID:22844512
- Stat6: (TS23, RNA in situ)
- Pnma8a (PNMA family member 8A): (TS21, RNA in situ)
- Lactb: (TS28, RT-PCR) PMID:32987154
- Cacng3: (TS28, knock-in reporter)
- Dnajc9: (TS28, knock-in reporter) PMID:24194600
- Slc25a5: (TS28, northern) PMID:9207786
- Pla2g2d: (TS28, knock-in reporter) PMID:24194600
- Pou4f3: (TS23, RNA in situ)
- Osbp2: (TS28, RT-PCR) PMID:12215260
- Tfdp1: (TS20, RNA in situ); (TS20, RNA in situ) PMID:19334288; 2 more
- Rcan1: (TS28, RT-PCR) PMID:11080588; (TS28, RT-PCR) PMID:12466854; 1 more
- Cfap299: (TS28, knock-in reporter) PMID:24194600
- Rer1: (TS28, knock-in reporter) PMID:24194600
- Dnaja1: (TS28, knock-in reporter) PMID:24194600
- Cst13: (TS28, RT-PCR) PMID:18391548
- Drg1: (TS23, RNA in situ) PMID:21267068; (TS28, northern) PMID:1280421; 1 more
- Col1a1: (TS26, immunohistochemistry) PMID:35119382
- Slfn4: (TS28, knock-in reporter) PMID:24194600
- Cnbp: (TS27, northern) PMID:17335846; (TS28, RT-PCR); 2 more
- Spaca9: (TS28, RT-PCR) PMID:27914912
- Mrpl13: (TS28, RT-PCR) PMID:32987154
- Gpsm2: (TS28, northern) PMID:12571286
- Sycp3: (TS28, western) PMID:21451147; (TS21, western) PMID:10794082; 29 more
- E2f1: (TS23, RNA in situ)
- Adam10: (TS24, western) PMID:19213735
- Vsx1: (TS22, RT-PCR) PMID:11731243; (TS27, RT-PCR) PMID:11731243
- Dzank1: (TS28, knock-in reporter) PMID:24194600
- Tpt1: (TS26, northern) PMID:12051830; (TS28, northern) PMID:12051830
- Zfp868: (TS23, RNA in situ)
- Aqp8: (TS28, RT-PCR) PMID:9388476
- Cdca7l: (TS23, RNA in situ) PMID:21267068
- Morf4l1: (TS23, RNA in situ)
- Wdr59: (TS28, knock-in reporter) PMID:24194600
- Irs1 (insulin receptor substrate 1): (TS28, RT-PCR)
- Akr1b8 (aldo-keto reductase family 1, member B8): (TS28, knock-in reporter) PMID:24194600
- Atp1b1: (TS23, RNA in situ); (TS23, RNA in situ) PMID:21267068
- Avpr1b: (TS28, RT-PCR)
- Vps13c: (TS28, knock-in reporter) PMID:24194600
- Smc1b: (TS28, northern) PMID:19345099; (TS21, RT-PCR) PMID:22844512; 1 more
- Son: (TS22, RNA in situ) PMID:12466854
- Rsbn1: (TS28, knock-in reporter) PMID:24194600
- Gfpt1: (TS28, knock-in reporter) PMID:24194600
- Endog (endonuclease G): (TS28, knock-in reporter) PMID:24194600
- Folh1: (TS28, knock-in reporter) PMID:24194600
- Nek1: (TS28, western) PMID:25030234; (TS28, western) PMID:16603261
- Lhfpl2: (TS28, RT-PCR) PMID:26964900
- Prdm6: (TS28, northern) PMID:17662997
- Acsf2: (TS28, knock-in reporter) PMID:24194600
- Emg1: (TS28, knock-in reporter) PMID:24194600
- Etfbkmt: (TS28, knock-in reporter) PMID:24194600
- Acaa1b: (TS21, RNA in situ); (TS21, RNA in situ) PMID:19334288
- Amfr: (TS23, RNA in situ)
- Bcar1 (breast cancer anti-estrogen resistance 1): (TS28, RT-PCR); (TS28, RT-PCR) PMID:16687575
- Skint4: (TS28, RT-PCR) PMID:18408721
- Cer1: (TS28, RT-PCR)
- Eno2 (enolase 2, gamma neuronal): (TS28, RT-PCR)
- Ttpa: (TS28, RT-PCR) PMID:15939374
- Acvrl1: (TS23, RNA in situ); (TS28, RT-PCR); 1 more
- Ppp2r1a: (TS23, RNA in situ)
- Cybrd1: (TS20, RT-PCR) PMID:19864314; (TS21, RT-PCR) PMID:19864314; 1 more
- Baz1b (bromodomain adjacent to zinc finger domain, 1B): (TS28, northern) PMID:9858827
- Sprr1b: (TS28, knock-in reporter) PMID:24194600
- Egr1: (TS23, RNA in situ); (TS21, RNA in situ); 1 more
- Prr35: (TS28, knock-in reporter) PMID:24194600
- Smim40: (TS28, RT-PCR) PMID:15112104
- Cox15: (TS28, knock-in reporter) PMID:24194600; (TS27, RT-PCR) PMID:17671812; 1 more
- Hbb-bh1: (TS21, RNA in situ) PMID:19334288; (TS21, RNA in situ)
- Sart3: (TS28, northern) PMID:10761712
- Hoxa5: (TS28, northern) PMID:3019676; (TS23, RNA in situ); 3 more
- Megf9: (TS28, northern) PMID:16981854
- Eaf1: (TS28, knock-in reporter) PMID:24194600
- Msrb2: (TS28, western) PMID:24191262
- Slc7a2: (TS28, knock-in reporter) PMID:24194600; (TS28, RT-PCR) PMID:9334265
- Ybey: (TS28, RT-PCR) PMID:12466854
- Hspa1a: (TS23, RNA in situ) PMID:21267068
- Mrpl36: (TS28, RT-PCR) PMID:32987154
- Dleu7: (TS28, knock-in reporter) PMID:24194600
- Abt1: (TS28, northern) PMID:10648625
- Prss34: (TS28, RT-PCR) PMID:14583634
- Eras: (TS28, northern) PMID:12787504
- Nherf1: (TS23, RNA in situ)
- Neil3: (TS28, RT-PCR) PMID:19170771
- Irgm1: (TS28, RT-PCR)
- Acox3: (TS28, northern) PMID:12051830; (TS20, RNA in situ); 1 more
- Sox15: (TS21, RT-PCR) PMID:12915303; (TS20, RT-PCR) PMID:12915303; 6 more
- Tbp: (TS28, RT-PCR) PMID:16412700; (TS23, RNA in situ)
- Myo7b: (TS28, knock-in reporter) PMID:24194600
- Cts8: (TS28, northern) PMID:10885754
- Rad23b: (TS28, RT-PCR) PMID:22154806; (TS20, RNA in situ)
- Gstcd: (TS28, knock-in reporter) PMID:24194600
- Dpep3: (TS28, RT-PCR) PMID:20339383; (TS28, RT-PCR) PMID:21724266; 4 more
- Jup: (TS28, RT-PCR); (TS28, knock-in reporter) PMID:24194600
- Ntrk1: (TS28, knock-in reporter) PMID:24194600
- Erf: (TS28, knock-in reporter) PMID:24194600
- C1qtnf12 (C1q and tumor necrosis factor related 12): (TS23, RNA in situ)
- Dnajc18: (TS28, knock-in reporter) PMID:24194600
- Dnah7b: (TS28, western) PMID:24421334
- Cth: (TS28, western) PMID:15038791; (TS28, northern) PMID:15038791
- Hmcn2: (TS28, knock-in reporter) PMID:24194600
- Mcu (mitochondrial calcium uniporter): (TS28, knock-in reporter) PMID:24194600
- Akap11: (TS28, knock-in reporter) PMID:24194600
- Tnks2: (TS28, knock-in reporter) PMID:24194600
- Cfap206: (TS28, RT-PCR) PMID:32376681; (TS28, RNA in situ) PMID:32376681; 1 more
- Rnf111: (TS23, RNA in situ)
- Map3k7cl: (TS28, RT-PCR) PMID:12466854
- Adad2: (TS28, western) PMID:32665638; (TS28, RT-PCR) PMID:32665638; 1 more
- Glg1: (TS28, northern) PMID:20023171
- Mir34b: (TS28, RT-PCR) PMID:24982181
- Bcl2l1 (BCL2-like 1): (TS28, northern) PMID:14623242; (TS28, RT-PCR)
- Mc2r: (TS25, RT-PCR) PMID:17170082; (TS22, RT-PCR) PMID:15533830; 3 more
- Gm15389: (TS27, RT-PCR) PMID:24048575; (TS23, RT-PCR) PMID:24048575; 2 more
- Trip6: (TS28, northern) PMID:10826496
- Kat2b: (TS28, northern) PMID:9742083
- Prmt8: (TS28, RT-PCR) PMID:19362146
- Mir135a-2: (TS21, RT-PCR) PMID:23946534
- Col6a1: (TS27, northern) PMID:8853993; (TS23, RNA in situ); 4 more
- Fbxl20: (TS28, knock-in reporter) PMID:24194600
- Mageb4: (TS24, RT-PCR) PMID:10706124; (TS28, RT-PCR) PMID:16887828; 11 more
- Birc2: (TS23, RNA in situ)
- Col9a1 (collagen, type IX, alpha 1): (TS20, RT-PCR) PMID:12606408; (TS21, RT-PCR) PMID:12606408; 3 more
- Retnlb: (TS28, northern) PMID:11209052
- Btbd1: (TS28, knock-in reporter) PMID:24194600
- Parp11: (TS28, knock-in reporter) PMID:24194600
- B4galt2: (TS28, northern) PMID:11145975
- Spry4: (TS21, RT-PCR) PMID:19864314; (TS20, RT-PCR) PMID:19864314
- Sox8: (TS21, RT-PCR) PMID:10684944; (TS21, RT-PCR) PMID:32274496; 16 more
- Dennd2d: (TS28, knock-in reporter) PMID:24194600
- Agpat3: (TS28, RT-PCR) PMID:12466854
- Ncoa1 (nuclear receptor coactivator 1): (TS23, RNA in situ); (TS28, knock-in reporter) PMID:24194600
- Cript: (TS28, knock-in reporter) PMID:24194600
- Prkaca: (TS28, RT-PCR)
- Limd1: (TS23, RNA in situ)
- Cpeb4: (TS21, RT-PCR) PMID:25142465
- Npas2: (TS23, RNA in situ)
- Myg1: (TS28, RT-PCR) PMID:19014353
- Rfxank: (TS23, RNA in situ)
- Trim16: (TS23, RNA in situ)
- Slk: (TS28, northern) PMID:9808774; (TS28, northern) PMID:8346215; 1 more
- Mrpl3: (TS28, RT-PCR) PMID:32376682; (TS28, RT-PCR) PMID:32987154
- Tppp: (TS28, knock-in reporter) PMID:24194600
- Ngef: (TS28, northern) PMID:12799088
- Aff2: (TS28, northern) PMID:16024815
- Cyp1a1: (TS28, RT-PCR) PMID:12745259; (TS28, RT-PCR) PMID:15752708
- Ccdc178: (TS28, knock-in reporter) PMID:24194600
- Rtcb: (TS28, RT-PCR) PMID:36178098
- Crlf1: (TS23, RNA in situ)
- Trim71: (TS23, RNA in situ) PMID:21267068; (TS28, knock-in reporter) PMID:24194600
- Zfp36l2: (TS28, northern) PMID:19633199
- Lrfn4: (TS28, northern) PMID:16828986
- Fgf15: (TS23, RNA in situ); (TS20, RNA in situ)
- Cpt1c: (TS28, knock-in reporter) PMID:24194600
- Espnl: (TS28, knock-in reporter) PMID:24194600
- Arl1: (TS20, RNA in situ)
- Faap20 (Fanconi anemia core complex associated protein 20): (TS28, western) PMID:25917546; (TS28, knock-in reporter) PMID:25917546
- Hopx: (TS23, RNA in situ)
- Insyn2b: (TS20, RT-PCR) PMID:19864314; (TS20, RT-PCR) PMID:22844512; 2 more
- Nhlh2: (TS28, knock-in reporter) PMID:24194600; (TS23, RNA in situ)
- Fabp3: (TS28, northern) PMID:7956838; (TS23, RNA in situ); 1 more
- Hk2: (TS23, RT-PCR) PMID:33517883; (TS21, RT-PCR) PMID:33517883
- Slc11a1: (TS28, RT-PCR)
- Luc7l: (TS28, RT-PCR) PMID:15474286; (TS28, northern) PMID:15474286
- Adig: (TS28, knock-in reporter) PMID:24194600
- Zfpm1: (TS28, northern) PMID:14614148; (TS28, northern) PMID:9230307; 1 more
- Primpol: (TS28, knock-in reporter) PMID:24194600
- Adgrf5: (TS28, RT-PCR) PMID:22837050

Identifier: EMAPA:17972
Parent terms: is a gonad; is a organ; is a male reproductive gland or organ; part of male reproductive system
Child terms with annotated genes: mediastinum testis (3); rete testis (27); seminiferous cord (806); interstitium of the testis (307); tunica albuginea of testis (18); primary sex cord (928); developing vasculature of testis (56); vasculature of testis (26); seminiferous tubule (775); testis cortical region (7); testis medullary region (6); testis mesenchyme (48); testis epithelium (83)
